# inhibin B complex (GO:0043513)

Organism: Mus musculus
Source: miEAA, GO Annotations indirect mature

microRNAs (2):
- mmu-miR-503-5p
- mmu-miR-190a-5p
